# synaptic vesicle budding from endosome (GO:0016182)

Organism: Mus musculus
Source: miEAA, GO Annotations indirect mature

microRNAs (7):
mmu-miR-15a-5p, mmu-miR-17-5p, mmu-miR-26a-5p, mmu-miR-30e-5p, mmu-miR-340-5p, mmu-miR-758-3p, mmu-miR-9-5p
